Organism: Bos taurus
Source: Gene Ontology annotations
Aspect: biological process
Evidence codes: IEA electronic annotation; ISS sequence or structural similarity

Genes annotated directly (3):
- NKX3-1 (NK3 homeobox 1): involved in, ISS
- ASCL3 (achaete-scute family bHLH transcription factor 3): involved in, IEA
- FGF10 (fibroblast growth factor 10): involved in, IEA

Further genes annotated to more specific terms (2):
TGFB1 TGFB2

GO term: salivary gland development
The process whose specific outcome is the progression of the salivary gland over time, from its formation to the mature structure. Salivary glands include any of the saliva-secreting exocrine glands of the oral cavity.
Identifier: GO:0007431
Parent terms: is a gland development; part of exocrine system development
Child terms with annotated genes: salivary gland morphogenesis (3)
